# unsaturated fatty acid biosynthetic process

Organism: Saccharomyces cerevisiae S288C
Source: Gene Ontology annotations
Aspect: biological process
Evidence codes: IBA biological aspect of ancestor; IEA electronic annotation; IMP mutant phenotype; RCA reviewed computational analysis

The chemical reactions and pathways resulting in the formation of an unsaturated fatty acid, any fatty acid containing one or more double bonds between carbon atoms.

Genes annotated directly (2):
- OLE1 (stearoyl-CoA 9-desaturase): involved in, IMP PMID:1978720; IEA; IBA; RCA
- TES1 (palmitoyl-CoA hydrolase): involved in, RCA

Identifier: GO:0006636
Synonyms: unsaturated fatty acid anabolism; unsaturated fatty acid biosynthesis; unsaturated fatty acid formation; unsaturated fatty acid synthesis
Parent terms: is a fatty acid biosynthetic process; is a unsaturated fatty acid metabolic process
